Organism: Homo sapiens
Source: ChEA3 tissue library, other lower GI
Content: genes co-expressed with the factor in samples of this tissue

Co-expressed genes (300):
CTD-2561J22.2, PRPF39, CTAGE7P, RP3-468K18.6, TRIM60P18, AC008746.5, FCF1P2, IMPG1, AC069282.6, RP11-110I1.5, PAIP1P1, MIS12, RP11-488L18.4, IKZF5, TAS2R20, VN1R83P, RP11-397J20.1, CTD-2623N2.3, ELOCP19, GOLGA8J, ZNF182, TLCD4-RWDD3, PAN3, FAM76B, CTD-2062F14.2,
DCAF17, UBE2K, CCDC82, RP3-382I10.7, ZNF326, RP4-800G7.3, OSTCP1, ZNF253, AC008914.1, IGIP, SLC68A2P, NXT2, ZBTB6, CTA-246H3.11, CTD-2331H12.5, RP11-517P14.7, CERT1, RP11-814E24.3, ZNF180, ZNF816-ZNF321P, RP11-724O16.1, ERI2, EFCAB7, ALG6, EMC2,
TRMT13, ODR4, CALM2P2, TTC14, RP11-526D8.11, LRRC39, CHORDC1, ARL13A, SFPQ, EIF4EP1, RP13-210D15.8, SNX16, ARFIP1, UFM1, ZNF799, GTF2H2C_2, RWDD4, TAS2R6P, CLK1, RP11-255H23.5, RP11-536L3.4, ZRANB2, AACSP1, CH17-258A22.4, STXBP3,
PCNP, FOXD4L5, RP11-242D8.2, RCHY1, RBM45, CTC-493P15.2, CATSPERE, FGFR1OP2, ZFP2, NOXRED1, TRAPPC6B, STAM2, MYSM1, RP11-474D14.2, RP11-258C19.4, FAM199X, RP11-562I5.1, PRPS1P2, TAF13, ZBTB26, MAGOH2P, POLI, SNRNP48, BNIP3P17, RNFT1,
RP11-458F8.1, CLK4, ZNF833P, TIGD7, CBFB, CCNT2, BCAS2, YAP1, RP11-326C3.16, BBS10, MTND6P21, UBE2E1, DDX6, CCNJ, CTD-3105H18.4, MCTS2, SEPTIN14, FNBP1L, ETAA1, UBXN4, ZNF878, DDHD2, DCD, TP53INP1, AC087350.1,
ZNF443, TRMT1L, IFT80, HAUS3, TUBE1, TRAPPC13, WDSUB1, VPS26A, PDE6C, FMR1, RAB5A, AC007000.10, AC079753.4, VN1R81P, GMFB, ENPP4, SLC25A36, RP1-7G5.5, ACTR2, TMEM167B, NDFIP1, NDUFA5, ZNF670, RP11-611L7.2, ORC2,
BMS1P16, TRA2A, MSANTD2, PCMTD2, RAD23B, RUNDC3B, SPCS3, SOCS4, SCOC, RANP4, PAX6, ZFAND6, ZDHHC17, OCLM, SOCS5P4, PCMTD1, NMD3P1, RP11-562I5.2, CDC42, MTATP6P26, CGGBP1, SS18L1, LRRC70, ZNF117, GPR85,
ZNF726, GOLT1B, GNRH1, SPATA9, VCPKMT, RANBP6, SPDYA, SMIM17, RP11-521C10.1, KLHDC1, SLC35B3, ZNF572, RNF146, CTD-2248H3.1, RP11-603J24.9, RP11-82K18.2, MICU2, GNPDA2, ZNF25, LIG4, TAF5, TMEM167A, C1GALT1C1, YWHAZP4, MTND5P1,
GTF2A1, VAMP4, TAF1A, DTWD2, RP11-192M23.1, RP11-585F1.6, PP2D1, PURB, PAQR3, CBR4, RP11-382D8.3, TMEM123, SLC22A16, CEPT1, SRSF10, ATG4C, PHF11, CD46, MTND5P28, CCDC117, FASTKD3, RP11-30L15.4, RP11-155G14.5, SYPL1, RFXAP,
ZNF17, SAMD3, RP11-350E12.4, WDR5B, DPY19L2P1, MTND5P19, MFSD8, FAR1, UBA5, FBXO11, RP11-64D22.1, GTF2IP9, SLC25A40, ZNF770, TGDS, KLHL28, PEX3, RPL31P52, JRKL, CHIC1, ADSS2, ZNF92, EED, ZNF702P, LYSMD3,
ZNF197, UHMK1, ERVFRD-3, RCOR3, TEX30, DENND6A, PTGES3P2, IPO7, ZNF107, MTX3, USP9YP21, ZFP69, BMI1, POLR2KP1, RP11-295H24.3, ZNF812P, LONRF1, BROX, EXOC8, ZNF700, DYNLT2, TMEM267, ZNF404, RRH, SPATA2P1,
MTND4P23, ORMDL1, ZNF24, RP11-478C6.6, TMEM263, ERICH6B, PPP1CB, RP11-797H7.1, RP11-1365D11.1, ZBTB33, C5orf24, TRUB1, RP11-365F18.6, NAA50, SLC10A5, PCDHB4, CBX3P2, RPE, THOC1, TTC32, RPS6KB1, LRIT3, UBA3, MBTD1, TMX3

Transcription factor: ZNF763 (zinc finger protein 763)
